Organism: Caenorhabditis elegans
Source: WormEnrichr library Coexpression Predicted GO Biological Process 2018
Set type: genes predicted for the term from their co-expression with genes already linked to it

Genes (200):
cal-4, lgc-38, unc-31, ida-1, kcnl-2, trp-2, cha-1, egl-8, lron-14, twnk-1, zfh-2, aex-3, rimb-1, nlp-14, rab-37, ubc-21, cat-1, gpa-7, unc-18, F21D12.3, mec-4, gar-2, M03C11.1, twk-17, egl-3,
snt-1, cho-1, dop-6, ccb-1, unc-64, plc-1, npr-16, mec-9, daf-37, pde-3, tbc-8, npr-28, che-12, lgc-57, grk-2, egl-36, mgl-3, tpa-1, syd-1, twk-39, unc-47, snet-1, gar-3, eat-4, lgc-58,
rbf-1, ceh-24, unc-13, ser-7, cab-1, dop-2, egl-23, lgc-56, ncx-4, madd-4, flp-9, kin-1, daf-5, cfi-1, daf-38, flp-1, klu-1, unc-14, klu-2, dop-1, kvs-1, unc-43, gbb-1, sta-1, snt-4,
gpa-2, gcy-15, clip-1, lad-2, K09E9.4, unc-58, cwp-5, mec-18, unc-80, sbt-1, gpa-14, unc-73, sol-1, snt-5, abts-3, unc-41, nca-2, hif-1, nsf-1, kcc-2, trp-1, unc-104, unc-77, lgc-50, snt-3,
tbc-16, cpna-5, twk-43, glr-5, K11H12.9, saeg-1, jnk-1, cmk-1, npr-3, aat-5, ser-4, egl-2, cpna-4, kin-2, ckk-1, rga-6, tag-180, unc-16, unc-2, dop-3, npr-18, gar-1, flp-18, gcy-28, ptl-1,
unc-49, egl-21, slo-1, tom-1, unc-36, glr-3, unc-79, ser-3, dop-5, sng-1, dyc-1, marc-5, gnrr-4, egl-47, dyn-1, ptp-3, F54C9.7, sulp-1, pkc-1, camt-1, lgc-30, slo-2, ceh-18, mec-1, ckr-2,
npr-27, lgc-39, pde-1, dgk-1, gpcp-1, mca-3, pdfr-1, lin-14, unc-9, mod-1, mgl-2, aex-6, avr-14, unc-25, trk-1, unc-17, tax-6, tyra-3, acy-2, unc-7, twk-29, unc-10, F10E7.9, dkf-2, jph-1,
sad-1, pde-4, lgc-46, gpa-3, acr-19, ubc-17, unc-103, gbb-2, qui-1, olrn-1, dlk-1, snn-1, flp-7, cdka-1, dat-1, amt-3, egl-10, frm-3, rab-3, nhr-6, bug-1, glc-3, hda-4, cdk-14, scd-2

Gene list: synaptic vesicle endocytosis (GO:0048488)
